Relations of Saccharomyces cerevisiae SGM1 in curated interaction databases, through Pathway Commons

SGM1 interacts with EAF1 (BioGRID) [PMID 22875988]; MRS2 (BioGRID) [PMID 22875988]; NOP53 (BioGRID) [PMID 22875988]; PEX14 (BioGRID) [PMID 22875988]; SSA1 (IntAct) [PMID 19536198].